ribosomal small subunit biogenesis
Sus scrofa, Gene Ontology annotations

A cellular process that results in the biosynthesis of constituent macromolecules, assembly, and arrangement of constituent parts of a small ribosomal subunit; includes transport to the sites of protein synthesis.

Identifier: GO:0042274
Synonyms: ribosomal small subunit biogenesis and assembly
Parent terms: is a ribonucleoprotein complex biogenesis; part of ribosome biogenesis
Child terms with annotated genes: ribosomal small subunit assembly (15); maturation of SSU-rRNA (53)
Aspect: biological process
Evidence codes: IBA biological aspect of ancestor; IEA electronic annotation; ISS sequence or structural similarity

Genes annotated directly (6):
- LTV1 (LTV1 ribosome biogenesis factor): involved in, IEA; IBA
- RPS12 (ribosomal protein S12): involved in, ISS; IBA
- RPS13 (ribosomal protein S13): involved in, IEA; ISS
- RPS14 (ribosomal protein S14): involved in, IEA; ISS
- RPS28 (ribosomal protein S28): involved in, ISS; IEA
- RPS9 (ribosomal protein S9): involved in, IBA; IEA; ISS

Genes annotated directly: involved in, IBA; IEA (4):
IMP3, IMP4, WDR36, NOL6

Genes annotated directly: involved in, IEA (44):
- UTP11 (UTP11 small subunit processome component)
- NOC4L (nucleolar complex associated 4 homolog)
- WDR3 (WD repeat domain 3)
- FBL (fibrillarin)
- WDR75 (WD repeat domain 75)
- AK6 (adenylate kinase 6)
- AATF (apoptosis antagonizing transcription factor)
- WDR46 (WD repeat domain 46)
- RPS19BP1 (ribosomal protein S19 binding protein 1)
- PWP2 (PWP2 small subunit processome component)
- BMS1 (BMS1 ribosome biogenesis factor)
- UTP4 (UTP4 small subunit processome component)
- FSAF1 (40S small subunit processome assembly factor 1)
- WDR43 (WD repeat domain 43)
- MPHOSPH10 (M-phase phosphoprotein 10)
- TBL3 (transducin beta like 3)
- NOB1 (NIN1 (RPN12) binding protein 1 homolog)
- UTP18 (UTP18 small subunit processome component)
- HEATR1 (HEAT repeat containing 1)
- RPS11 (ribosomal protein S11)
- DNTTIP2 (deoxynucleotidyltransferase terminal interacting protein 2)
- RRP7A (ribosomal RNA processing 7 homolog A)
- UTP15 (UTP15 small subunit processome component)
- UTP20 (UTP20 small subunit processome component)
- PNO1 (partner of NOB1 homolog)
- NOP56 (NOP56 ribonucleoprotein)
- NOP58 (NOP58 ribonucleoprotein)
- UTP6 (UTP6 small subunit processome component)
- KRR1 (KRR1 small subunit processome component homolog)
- RPS3A (ribosomal protein S3A)
- RRP9 (ribosomal RNA processing 9, U3 small nucleolar RNA binding protein)
- NOL7 (nucleolar protein 7)
- UTP3 (UTP3 small subunit processome component)
- FCF1 (FCF1 rRNA-processing protein)
- RIOK1 (RIO kinase 1)
- NAT10 (N-acetyltransferase 10)
- EMG1 (EMG1 N1-specific pseudouridine methyltransferase)
- RRP36 (ribosomal RNA processing 36)
- RPS8 (ribosomal protein S8)
- DHX37 (DEAH-box helicase 37)
- RPS15A (ribosomal protein S15a)
- METTL17 (methyltransferase like 17)
- NOP14 (NOP14 nucleolar protein)
- RPS4X (ribosomal protein S4 X-linked)

Genes annotated directly: involved in, IBA (5):
A0A8W4F8C7, NOM1, NPM1, RPS7, SURF6

Genes annotated directly: involved in, ISS (4):
- RPS19 (ribosomal protein S19)
- RPS16 (ribosomal protein S16)
- RPS23 (ribosomal protein S23)
- RPS17 (ribosomal protein S17)

Further genes annotated to more specific terms (35):
A0A287AJR4, A0A287ARH8, A0A4X1TRA8, A0A8D1HCE4, A0A8W4F8G1, A0A8W4FJS7, A0A8W4FLW0, ABT1, DCAF13, DDX52, ERAL1, F1SUY3, KRI1, LOC100626988, METTL15, NGDN, NOL10, NOL11, NOP9, PDCD11, POP1, PRKDC, RIOK3, RPS21, RPSA,
RRS1, SLX9, SRFBP1, TFB1M, TRMT112, TSR1, TSR2, UTP23, UTP25, XRCC5
